Leukoplakia
Homo sapiens, DisGeNET, all sources

UMLS: C0023531
Class: Neoplastic Process

Score 0.3 or more (1):
- CTTN (cortactin)

Score 0.1 to 0.3 (1):
TP53

Score below 0.1, mostly text-mined (100):
- MDM2 (MDM2 proto-oncogene)
- EGFR (epidermal growth factor receptor)
- GSTM1 (glutathione S-transferase mu 1)
- GSTT1 (glutathione S-transferase theta 1)
- XRCC1 (X-ray repair cross complementing 1)
- BCL2 (BCL2 apoptosis regulator)
- CCND1 (cyclin D1)
- CDKN1A (cyclin dependent kinase inhibitor 1A)
- CYP1A1 (cytochrome P450 family 1 subfamily A member 1)
- DEFB4A (defensin beta 4A)
- ERBB2 (erb-b2 receptor tyrosine kinase 2)
- GSTM3 (glutathione S-transferase mu 3)
- NAT1 (N-acetyltransferase 1)
- ATM (ATM serine/threonine kinase)
- BAG1 (BAG cochaperone 1)
- BRCA1 (BRCA1 DNA repair associated)
- BSG (basigin (Ok blood group))
- CASP1 (caspase 1)
- CASP7 (caspase 7)
- CASP10 (caspase 10)
- CDKN1C (cyclin dependent kinase inhibitor 1C)
- CDKN2A (cyclin dependent kinase inhibitor 2A)
- COL4A1 (collagen type IV alpha 1 chain)
- CYP2E1 (cytochrome P450 family 2 subfamily E member 1)
- DEFB1 (defensin beta 1)
- DES (desmin)
- DNMT3B (DNA methyltransferase 3 beta)
- ECT2 (epithelial cell transforming 2)
- ERCC2 (ERCC excision repair 2, TFIIH core complex helicase subunit)
- FGF2 (fibroblast growth factor 2)
- FGFR3 (fibroblast growth factor receptor 3)
- FGFR2 (fibroblast growth factor receptor 2)
- FHIT (fragile histidine triad diadenosine triphosphatase)
- GFAP (glial fibrillary acidic protein)
- GSTP1 (glutathione S-transferase pi 1)
- HOXC9 (homeobox C9)
- HOXC13 (homeobox C13)
- IL6 (interleukin 6)
- IL10 (interleukin 10)
- KRAS (KRas proto-oncogene, GTPase)
- KRT4 (keratin 4)
- KRT13 (keratin 13)
- KRT19 (keratin 19)
- LAMC2 (laminin subunit gamma 2)
- LCN2 (lipocalin 2)
- MAL (mal, T cell differentiation protein (MAL blood group))
- MCC (MCC regulator of Wnt signaling pathway)
- MCL1 (MCL1 apoptosis regulator, BCL2 family member)
- MLH1 (mutL homolog 1)
- MMP2 (matrix metallopeptidase 2)
- MMP9 (matrix metallopeptidase 9)
- MMP13 (matrix metallopeptidase 13)
- MRE11 (MRE11 double strand break repair nuclease)
- MSH2 (mutS homolog 2)
- MT-CO2 (mitochondrially encoded cytochrome c oxidase II)
- NELL2 (neural EGFL like 2)
- NOS2 (nitric oxide synthase 2)
- NOTCH1 (notch receptor 1)
- NRAS (NRAS proto-oncogene, GTPase)
- PAX5 (paired box 5)
- POLRMT (RNA polymerase mitochondrial)
- PRKDC (protein kinase, DNA-activated, catalytic subunit)
- PTGS2 (prostaglandin-endoperoxide synthase 2)
- RPE65 (retinoid isomerohydrolase RPE65)
- S100A4 (S100 calcium binding protein A4)
- TFAM (transcription factor A, mitochondrial)
- TGFB1 (transforming growth factor beta 1)
- TGM3 (transglutaminase 3)
- TLR4 (toll like receptor 4)
- TP73 (tumor protein p73)
- UVRAG (UV radiation resistance associated)
- MFAP5 (microfibril associated protein 5)
- PABPN1 (poly(A) binding protein nuclear 1)
- TP63 (tumor protein p63)
- DLEC1 (DLEC1 cilia and flagella associated protein)
- ABCB6 (ATP binding cassette subfamily B member 6 (LAN blood group))
- CIB2 (calcium and integrin binding family member 2)
- PDPN (podoplanin)
- CKAP4 (cytoskeleton associated protein 4)
- POLG2 (DNA polymerase gamma 2, accessory subunit)
- RRAS2 (RAS related 2)
- HPGDS (hematopoietic prostaglandin D synthase)
- CD274 (CD274 molecule)
- TLR9 (toll like receptor 9)
- PIWIL2 (piwi like RNA-mediated gene silencing 2)
- EIF5A2 (eukaryotic translation initiation factor 5A2)
- SLC12A9 (solute carrier family 12 member 9)
- MTUS1 (microtubule associated scaffold protein 1)
- ARHGAP24 (Rho GTPase activating protein 24)
- DERL3 (derlin 3)
- SLCO6A1 (solute carrier organic anion transporter family member 6A1)
- SIK1 (salt inducible kinase 1)
- LTO1 (LTO1 maturation factor of ABCE1)
- GSTK1 (glutathione S-transferase kappa 1)
- MIR21 (microRNA 21)
- MIR29A (microRNA 29a)
- MIR31 (microRNA 31)
- DEFB4B (defensin beta 4B)
- SIK1B
- MTCO2P12 (MT-CO2 pseudogene 12)
